Organism: Homo sapiens
Source: Harmonizome dataset InterPro Predicted Protein Domain Annotations
Set type: protein domain
Association: protein-protein domain associations by sequence similarity to domain signatures
Measurement: association by computational motif search

Genes (87):
B4GALT2 GBGT1 ABO GALNT3 EXT1 GALNT7 B4GALT3 B4GALNT4 UGP2 B4GALNT1 GLT8D1 B3GAT1 UGGT2 CSGALNACT1 UAP1 DPM1 B3GAT3 EXTL1 LARGE1 CHSY1 GXYLT2 EXTL3 ALG5 GALNT9 B4GALT5
PLOD2 GALNT18 HAS1 B3GLCT QTGAL GALNT10 FPGT HAS2 B4GALT4 GYG1 GALNT16 GALNT6 B3GALT1 LARGE2 CSGALNACT2 B4GALT6 EIF2B3 B4GALNT3 COLGALT2 GLT8D2 CERCAM GALNT11 COLGALT1 GYG2 MGAT1
POC1B-GALNT4 GMPPA HAS3 UGGT1 MGAT2 GMPPB EIF2B5 B4GALT7 GALNT5 POMGNT1 B4GALT1 GALNT8 UAP1L1 CHSY3 XXYLT1 B3GAT2 B4GALNT2 CRPPA PLOD3 GALNT14 GALNT13 GALNT12 CMAS GXYLT1 GALNTL6
GALNT15 GALNT2 GALNT1 A4GNT GALNTL5 EXTL2 UGCG GALNT17 A4GALT GLT6D1 EXT2 PLOD1

Gene set: Nucleotide-diphospho-sugar transferases
Link: https://www.ebi.ac.uk/interpro/entry/IPR029044
